Ehmt2 (euchromatic histone lysine N-methyltransferase 2)
Mus musculus, TFLink, small- and large-scale evidence

Targets (30):
- Ndufs5 (NADH:ubiquinone oxidoreductase core subunit S5)
- Barhl1 (BarH like homeobox 1)
- Vgf (VGF nerve growth factor inducible)
- CN725425
- Cdkn1a (cyclin dependent kinase inhibitor 1A)
- Cacng2 (calcium channel, voltage-dependent, gamma subunit 2)
- Selenot (selenoprotein T)
- Scrt1 (scratch family zinc finger 1)
- Slc39a3 (solute carrier family 39 (zinc transporter), member 3)
- Pou5f1 (POU domain, class 5, transcription factor 1)
- Xkr6 (XK related 6)
- Wnt10a (WNT family member 10A)
- Fgf21 (fibroblast growth factor 21)
- Mapk8ip2 (mitogen-activated protein kinase 8 interacting protein 2)
- Palld (palladin, cytoskeletal associated protein)
- Cyb5r4 (cytochrome b5 reductase 4)
- Ccnd1 (cyclin D1)
- Slc38a8 (solute carrier family 38, member 8)
- Sox30 (SRY (sex determining region Y)-box 30)
- Mff (mitochondrial fission factor)
- Glra1 (glycine receptor, alpha 1 subunit)
- Cntnap2 (contactin associated protein-like 2)
- Omg (oligodendrocyte myelin glycoprotein)
- Mkrn3 (makorin, ring finger protein, 3)
- Dnah10 (dynein, axonemal, heavy chain 10)
- Gm20715
- Pparg (peroxisome proliferator activated receptor gamma)
- Neurod4 (neurogenic differentiation 4)
- Kdm3a (lysine (K)-specific demethylase 3A)
- Grid2ip (glutamate receptor, ionotropic, delta 2 (Grid2) interacting protein 1)
